L-methionine cycle
Schizosaccharomyces pombe, Gene Ontology annotations

A cyclic series of interconversions involving S-adenosyl-L-homocysteine, L-homocysteine, L-methionine and S-adenosyl-L-methionine (SAM). Couples utilization of the methyl group of SAM with recycling of the homocysteinyl group and regeneration of L-methionine.

Identifier: GO:0033353
Synonyms: activated methyl cycle; S-adenosylmethionine cycle; SAM cycle
Parent terms: is a L-methionine metabolic process; is a modified amino acid metabolic process; is a purine ribonucleoside metabolic process; is a S-adenosylmethionine metabolic process; is a homocysteine metabolic process
Aspect: biological process
Evidence codes: IBA biological aspect of ancestor; IEA electronic annotation

Genes annotated directly (3):
- adi1 (acireductone dioxygenase family protein): involved in, IEA; IBA
- mde1 (5'-methylthioribulose-1-phosphate dehydratase): involved in, IEA; IBA
- utr4 (methionine salvage haloacid dehalogenase-like hydrolase): involved in, IEA; IBA

Genes annotated directly: involved in, IBA (4):
SPOM_SPBC8D2.18C mri1 mta1 SPOM_SPAC9.06C
